Organism: Homo sapiens
Source: Gene Ontology annotations
Aspect: biological process
Evidence codes: IDA direct assay; IEA electronic annotation

Genes annotated directly (2):
- ACTN3 (actinin alpha 3): involved in, IEA
- ATP2A1 (ATPase sarcoplasmic/endoplasmic reticulum Ca2+ transporting 1): involved in, IDA PMID:12479237

GO term: positive regulation of fast-twitch skeletal muscle fiber contraction
Any process that activates or increases the frequency, rate or extent of fast-twitch skeletal muscle contraction.
Identifier: GO:0031448
Synonyms: positive regulation of fast-twitch skeletal muscle contraction; up regulation of fast-twitch skeletal muscle contraction; up-regulation of fast-twitch skeletal muscle contraction; upregulation of fast-twitch skeletal muscle contraction
Parent terms: is a regulation of fast-twitch skeletal muscle fiber contraction; is a positive regulation of striated muscle contraction
Regulates: positively regulates fast-twitch skeletal muscle fiber contraction
